poly(A) RNA polymerase activity
Aspergillus nidulans FGSC A4, Gene Ontology annotations

Catalysis of the reaction: ATP + RNA(n) = diphosphate + RNA(n)-3'-adenine ribonucleotide. The primer may be an RNA or DNA fragment, or oligo(A) bearing a 3'-OH terminal group.

Identifier: GO:1990817
Synonyms: polynucleotide adenylyltransferase activity; RNA adenylating enzyme; RNA adenyltransferase activity; RNA adenylyltransferase activity
Parent terms: is a adenylyltransferase activity
Aspect: molecular function
Evidence codes: IBA biological aspect of ancestor; IEA electronic annotation

Genes annotated directly (4):
- ANIA_00874 (polynucleotide adenylyltransferase PAP1): enables, IBA; IEA
- ANIA_03442 (uncharacterized protein): enables, IBA; IEA
- ANIA_05694 (protein cutB): enables, IBA; IEA
- ANIA_07748 (protein cutA): enables, IEA
